Organism: Homo sapiens
Source: Gene Ontology annotations
Aspect: cellular component
Evidence codes: IDA direct assay; IEA electronic annotation

Genes annotated directly (2):
- MPO (myeloperoxidase): is active in, IDA PMID:22131345; IDA PMID:32434865 | part of, IDA PMID:22902565; IDA PMID:2829220; IDA PMID:40963017
- ELANE (elastase, neutrophil expressed): is active in, IDA PMID:32434865; IEA

GO term: neutrophil extracellular trap
Extracellular microbicidal structure composed of nuclear chromatin, histones and granular antimicrobial proteins. Histones and several neutrophil granule proteins associated with the DNA framework damage entrapped microorganisms.
Identifier: GO:0140644
Parent terms: is a extracellular membraneless organelle
